Organism: Xenopus laevis
Source: Alliance of Genome Resources disease annotations
Evidence codes: IEA electronic annotation

Associated genes (2):
- pitx2.L (paired like homeodomain 2 L homeolog): implicated via orthology, IEA based on PITX2 (Hsa)
- pitx2.S (paired like homeodomain 2 S homeolog): implicated via orthology, IEA based on PITX2 (Hsa)

Disease: anterior segment dysgenesis 4
An anterior segment dysgenesis that has material basis in heterozygous mutation in the PITX2 gene on chromosome 4q25.
Identifier: DOID:0080609
Synonyms: ASGD4; IHGA; IRID 2; IRID2; iridogoniodysgenesis type 2; iris hypoplasia with early onset glaucoma, autosomal dominant
Parent terms: is a autosomal dominant disease; is a anterior segment dysgenesis; is a glaucoma; is a Tooth Abnormalities
